Factor: BACH1 (BTB domain and CNC homolog 1)
Species: Homo sapiens
Database: ChIP-Atlas target genes
Method: ChIP-seq peaks within 1 kb of the transcription start site, averaged over public experiments; at most 1,000 genes are listed

Genes ranked by mean peak score (1000):
GCLM, SLC7A11, UNKL, ZNF3, RXRA, MAFG, ABCB6, FKBP5, NQO1, IFRD1, LBR, MKLN1, MTRNR2L8, MTRNR2L2, FECH, ME1, TXN, KEAP1, RFFL, BACH1, TDRD7, HTATIP2, LOC388282, CWC25, TMEM18,
LAMC1, NCDN, KIAA0319L, AHCYL1, SLC41A2, TRIM16L, ALDOA, H4C8, GSTP1, GPR146, GSN, PIR, RGPD2, RGPD1, SQSTM1, MAP1LC3B2, CLCF1, ZSCAN31, FOSL1, PRDX1, TXNRD1, WDR74, NAA25, LRP1B, RHEB,
RHBDD3, EWSR1, SLC36A4, CLTC, ZNF595, KLC1, GNAL, JAKMIP3, TBK1, RAB14, TIGD6, HMGXB3, MTMR2, PURB, OR9A4, DNAJC5, WDR81, RNF187, NDUFAB1, SRXN1, AIFM2, GATAD2B, GHITM, DST, BEND6,
OSGIN1, IKBKG, CNOT3, TRMT5, SLC38A6, POLR3H, CYCS, ZNF555, KDM2A, HECTD1, MIDN, FBRS, GUK1, NEBL, NUMBL, SLC9D1, DCUN1D2, SPTA1, UNK, MPND, MSANTD3, ZBTB20, ARHGDIA, TIPARP, PSMA3,
VOPP1, SLC35A4, APBB3, VPS9D1, PGAM5, P4HB, MTRNR2L9, GLIPR1L2, CDT1, MDC1, DNAJB4, EGLN3, NRDC, GOLGA7, P4HA1, SEC24B, FAM219A, DNAI1, CREBZF, UBOX5, FASTKD5, POLDIP3, CCDC106, LIMS1, TMEM37,
CASP4, ZNF77, NBEAL2, KXD1, RBM4B, TNFSF9, LRRFIP2, TM7SF2, SLC12A7, NPAS4, TXLNA, TALDO1, COMMD1, CCT4, AMBP, MICALL2, BACC1, GCNT3, SULT1A4, SULT1A3, C12orf57, SRSF2, MFSD11, SGK2, CAMTA1,
UBE3C, SS18L2, SCAF1, ARID4A, ACVR1, PAK1IP1, C6orf52, PSMD1, ATG5, TEX19, MDM2, E2F6, CLK3, THAP9, SEC31A, HOXB3, CCDC12, PIEZO1, BLMH, DHDDS, SPART, MAPRE2, CDK14, LARP1, PRR5,
ADRM1, SLC1A5, PCYT1A, SLC7A6, BRD2, PLA2G6, D2HGDH, USP54, SCAF11, SIRT4, PABPC4, GLI4, ADGRG1, CBX6, BOD1L1, DNPEP, NDUFAF4, KLHL32, PSMC5, FTSJ3, CANX, USP14, HEXIM1, PHKB, ITFG1,
CLDND1, CALR, SLC7A8, STYK1, RPS8, SLC9A9, HSP90AB1, CAPN2, HIBADH, PALS1, KCTD18, YTHDF2, OR8G2P, NUP214, BEST3, ATAD3A, KMT2A, SMARCA4, EMC4, OPLAH, ANKRD31, C1orf159, UBC, TTLL4, FBXO40,
RABGAP1L, AHCYL2, COX20, RPAP3, ZFAND2A, PGP, SRPX2, PRPF38A, ORC1, BEND3, PGPEP1, RING1, SH3BP4, FEM1A, CAND1, G3BP1, PI3, TREX1, TLN2, KMT2D, TSLIG1, RBBP4, VDAC2, GSTA4, CCNL1,
ASF1A, ARRDC3, IL6, UBQLN1, ETV5, PISD, TMEM170B, YWHAG, RAB6A, ZNF326, H1-2, S1PR2, SLC26A1, BABAM1, TSPAN10, NPLOC4, DGCR6L, PSMD14, RAPGEF6, TTC39A, RTN4, GATAD2A, LMBR1, PITRM1, PSMD9,
HPD, GTF2A1, FRMD8, GNB1, TSPAN9, FBXO48, APLF, CAPN15, KIF15, KIAA1143, CLPB, RBFOX2, SUMO3, MSH6, MNT, JAGN1, PRR7, PTGES3, SMCHD1, KRTAP12-1, DDX18, SCRIB, ATP5F1E, GSPT1, H1-4,
LEMD2, ARIH2, DTD1, ABHD4, LRRC56, ODC1, RABGGTB, MATCAP2, JADE1, ATP9B, EIF4ENIF1, H2BC5, MAN1C1, IL1A, FADD, PSMD3, PYCR3, CFAP418, C2CD5, ANKRD12, SAAL1, LRP2BP, ANKRD37, FBXL19, CACTIN,
NSUN4, PABPN1, SERTAD1, CERCAM, ZNF335, NOL3, THAP7, SDHB, TTC22, SPAG9, IDUA, PRRC2B, CNOT1, UBXN4, TUBA1C, DOLPP1, CDC73, L3MBTL4, VCP, RPS19, PLEKHG1, ICE2, ESYT2, SEPTIN12, HTR5A,
UFD1, LUC7L2, CDC45, DAZAP1, INO80, GABARAPL1, RYR1, SPG21, NIFK, DYNC2I2, QKI, PSMD11, BRF2, DIAPH1, FMC1-LUC7L2, FMC1, TRMT2A, RANBP1, ZNF558, PPFIA3, CCDC124, PPP1CB, PHF12, ABT1, MTRNR2L10,
SLC71A1, C2orf42, TXNDC9, RASGRP1, EIF5B, DENR, KATNAL1, OR4K17, PIP5K1A, IFRD2, ALDH3A2, CXXC1, WTAP, SOD2, UBE2I, IDE, C1orf174, HSPA9, TEDC1, ANXA7, PPM1B, DSTYK, COQ8B, PARP2, ZFAND5,
DNTTIP2, SMIM30, CTCF, PSMB2, STAG1, RGL1, ARPC5, PARD6B, MYCL, FOXK2, CCDC174, STEAP2, BAIAP2, C5orf24, FASN, JOSD2, KCNIP4, TUBB, ASB6, WRNIP1, RAP2B, C19orf73, PAFAH2, KIAA1586, SMIM22,
MUS81, RAB18, TBL3, SFXN5, NDUFS7, COQ8A, SMIM12, SEC24A, UCKL1, CBR3, TLR6, STRIP1, LOC100289561, MRPL40, HIRA, IPO13, SUMO2, MIDEAS, DBF4B, SNX1, PMVK, POMZP3, PPP5D1P, FDPS, CALM3,
LZTR1, H2AZ1, TUBA4B, TUBA4A, AP2A2, GPAT4, EIF1, KHK, HNRNPH1, RESF1, ARPC2, RSU1, ARMH3, KAT7, IFT46, POM121, GNPDA1, THEM6, SUN2, NFE2L2, DCDC1, ZNF576, TMED1, IRGQ, TNRC6A,
SPTY2D1, SSNA1, ANAPC2, IQSEC3, CYP4F11, VARS1, TUBA1B, MTDH, DDHD2, ZBTB14, WHR1, DXO, NEIL3, ALDH2, SH3D19, NADK2, SNX17, SLX4IP, EIF2B4, CDK12, KDM7A, TRAPPC5, GOLGA5, PIAS2, KATNAL2,
IMP4, VMA22, JUND, APTX, RRM1, STK40, CYB5R4, BMAL1, POLR2J3, HAGHL, CCDC78, BCL2L13, PIGU, KRT6C, CLIP4, TXNL1, SLC4A7, NR3C1, ZBTB7B, SMG5, LYSMD4, CFLAR, ADAMTS17, PXK, ADK,
VWA7, MYLIP, VGLL4, PLEKHF2, ATXN2L, TSACC, SEC24C, CCT3, BAG6, SRSF11, TSLIG3A, PPIL2, PPDPF, IL15RA, LRRC59, CD83, SUCLG1, IVNS1ABP, DDX19A, CALM1, SPP1, LENG8, PSMD7, FLCN, FGF11,
NFKB2, EBAG9, CORO7-PAM16, CORO7, TIMM17A, CSNK1G2, MAN2C1, DDX23, PTTG1IP, ZNG1E, PSMA6, ZNF263, TPGS1, CHMP4B, NCLN, ATP6V0E1, NADK, XYLB, BCAT1, WDPCP, MDH1, CAMKK1, KIF22, STAT6, ILF2,
PCBP1, FKBP7, ZNF594, KANSL3, ARID2, ZCWPW1, MEPCE, KPNB1, FLYWCH1, SYNRG, CORO1C, AP2S1, ADGRB3, SEC24D, RGPD8, RGPD6, RGPD5, RTL10, GNB1L, SPATC1L, PPP6R1, MIS18BP1, SNX8, SCNM1, LYSMD1,
ING5, CLPX, ZNF84, KCTD20, ING3, TCTA, RHOA, ARHGEF17, PRPSAP1, PAWR, NOTCH1, COLGALT1, CSKMT, C11orf98, CHAMP1, SLC25A40, DBF4, GPR158, ZC3H15, ZC3H18, VPS37C, PXMP4, KIAA1217, ENKUR, TFPT,
PRPF31, PHF1, ASCC1, ANAPC16, RIN3, RAD52, CCDC59, SYPL1, PPP1R13L, POLR1G, RUBCN, FYTTD1, EPDR1, FAM227B, DTWD1, ZNF830, CCT6B, ADGRL2, SELENOK, RAP2A, RPL27, NEK8, TSNAXIP1, RANBP10, TTI2,
CAMLG, THOC1, DAGLA, MARCHF4, WWC3, UIMC1, SOD1, ZNF165, HILPDA, GPCPD1, SLC35E2A, RGL2, MIF4GD, EVI5, LRRC37A3, HP1BP3, ERAP1, ACE2, SLMAP, NRL, DCAF11, POLR3E, ZNG1C, SYT17, TUBB4B,
TYW2, OIP5, NUSAP1, ZNF316, ZC3H10, MIER1, SNX12, SHF, PSMC2, PSEN2, KDM1A, TMEM243, CDK5RAP2, LPCAT4, BANP, GTF2H4, C1orf116, UBE2A, AMZ2, ZNRF2, TMEM161B, PCM1, TMIE, ELL, CAPN7,
ALS2CL, ZNG1F, PRCC, NUS1, KCNH4, TIMM22, FCHSD2, ZNF57, GAA, ZFPL1, PLD3, CDCA5, C1S, C19orf47, CZIB, H1-3, SORL1, XKR7, NELFA, GFER, CFAP20, PIP4K2B, ITGB2, NUDCD1, NSUN6,
SRPK1, SLC25A32, DCAF13, CDKN1A, UTP11, RNMT, MIMS1, PLPBP, OXSM, NGLY1, H2AC19, H2AC18, TTC3, SBNO1, PIGP, LARS1, FZR1, FAHD2A, TAF1D, SH2B1, BKGD, ATF6, SZRD1, RPS24, ABCF3,
MMACHC, H4C3, SACK1H, CCDC163, DYNLRB2, ADPGK, SGF29, DOT1L, NIT2, CPPED1, KCNAB2, ALG6, NSMAF, KDSR, NVL, B3GALNT2, TCEA2, RBBP5, NKIRAS1, DLGAP4, ABCA3, IST1, ZFP1, VPS35L, TMEM181,
STXBP3, SEPTIN9, PPP1R12C, ZNF554, MPV17L2, DNAH2, TBC1D17, AKT1S1, OXSR1, DNAJC2, UBE2S, PSMB6, ZNF593, CYB5A, C1orf232, SAR1A, RPS11, TUBGCP6, TBX6, GSR, CARMIL3, HACL2, GTF2I, CBLL1, CALR3,
C19orf44, ANTXR1, PKD1, TEAD1, IQGAP3, HIKESHI, TRMO, NR1H3, GPR137, ACP2, ZNF484, DGKE, C17orf67, METTL26, CIC, CCDC107, SGSM3, CREG1, NUP85, FH, NAPEPLD, DDX59, TTC1, LSM14B, FAM149B1,
ECD, TRAP1, PLPP2, MICOS13, HSD11B1L, TIGD2, H4C16, ZNF236, HMGN2, AP5S1, PXT1, NOLC1, SF3B5, FAM117B, INTS7, DTL, ZNF785, TTC39C, POLB, COXFA4, ST3GAL2, SPSB3, MMAA, BICD2, RWDD1,
MROH1, ANXA5, NAGLU, CRKL, YIF1A, PPIG, NFKBID, ULBP1, ASXL1, DHRS13, STT3A, RIT1, CYREN, IBA57, EPHB1, TAF11, SLC25A22, SELENOM, CC2D1B, AP1G1, NFYC, TOR1A, UEVLD, MRPL48, GTF2IRD2B,
XPO6, PLCH2, NUP58, LAMTOR5, KHDRBS1, GOT2, TSNAX, SLC4A2, LUC7L, TTBK2, SH3TC2, AHCY, SPTAN1, POFUT4, USP48, TEX264, P2RY6, MRM3, GLOD4, TMED7-TICAM2, TMED7, SLK, CDK5RAP3, VPS37B, TUFM,
SUPV3L1, H4C11, STAU1, CBFA2T2, USP31, BOD1, MTR, XPO1, WDR62, THAP8, ZNG1B, TMEM259, PRC1, PDXK, DCAF1, AHCTF1, EPRS1, YWHAZ, GBA1, FUS, STAT1, SETMAR, HM13, AURKAIP1, TRIAP1,
WBP2, PSMC4, PANK4, FITM2, DDX49, COPE, CAPNS1, SNX19, MCCC2, DYNC1LI2, LOC102724594, U2AF1, PGD, NXT1, HEMK2, CALCOCO1, C19orf48P, MARCHF2, EZH2, OGDH, EFTUD2, DNAAF19, VNN1, SCO2, NME1-NME2,
NME1, MED15, CSK, SFI1, RNF220, MAML3, VPS29, TMEM214, RAD9B, CCDC90B, BANF2, TPT1, UBR4, HMGA1, STMP1, APRT, ZCWPW2, AZI2, PAXBP1, FAM133B, RBPJ, OTUD6B, MYG1, CHD1L, NFAM1,
PRKRA, PJVK, H4C12, ZNF783, TMEM267, SRRM1, SEC63, NOS3, SNX24, TRUB2, TAMM41, RALBP1, OTUD1, COQ4, METTL3, MED27, KMT5B, BAZ2A, ABCA5, STARD10, SNAP29, PI4KA, ZC3H6, RPL5, DNAJC11
